Disease: X-linked external auditory canal atresia-dilated internal auditory canal-facial dysmorphism syndrome
Species: Homo sapiens
Database: GenCC gene-disease validity submissions
Identifier: MONDO:0044702

Genes (1):
- GPRASP2 (G protein-coupled receptor associated sorting protein 2): limited (unknown, Labcorp Genetics (formerly Invitae)) PMID:28096187; supportive (x-linked, Orphanet) PMID:28096187
